Phenotype: split cervical axis
Species: Mus musculus
Database: Mouse Genome Informatics, Mammalian Phenotype annotations of single-gene genotypes
Description: the second cervical vertebra (C2) is divided into two branches by a median cleft
Identifier: MP:0010703
Synonyms: bifid axis; C2 bifid
Parent terms: is a abnormal cervical axis morphology

Genes whose perturbation gives this phenotype (4):
- Rarg (retinoic acid receptor, gamma): Rarg<tm1Ipc>/Rarg<tm1Ipc> PMID:9240560
- Cdk10 (cyclin dependent kinase 10): Cdk10<tm1.2Kald>/Cdk10<tm1.2Kald> PMID:28886341
- Phc2 (polyhomeotic 2): Phc2<tm1Hko>/Phc2<tm1Hko> PMID:16024804
- Rarb (retinoic acid receptor, beta): Rarb<tm1Mma>/Rarb<tm1Mma> PMID:9240560
